Set: synaptonemal complex assembly (GO:0007130)
Species: Caenorhabditis elegans
Database: WormEnrichr library GO Biological Process AutoRIF
Set type: genes linked to the term through PubMed papers that mention both

Genes (29):
smc-3, him-3, lab-1, msh-5, rec-8, htp-1, hal-2, sun-1, cra-1, htp-3, cul-4, coh-4, coh-3, syp-4, gsp-2, air-2, syp-3, syp-1, mys-1, spo-11, sep-1, plk-2, rad-51, spd-3, lig-4,
smo-1, syp-2, him-8, gsp-1
